Organism: Mus musculus
Source: Alliance of Genome Resources disease annotations
Evidence codes: IEA electronic annotation; TAS traceable author statement

Associated genes (1):
- Bloc1s6 (biogenesis of lysosomal organelles complex-1, subunit 6, pallidin): implicated, TAS (Bloc1s6<pa>) PMID:25477496 | implicated via orthology, IEA based on BLOC1S6 (Hsa), Pldn (Dme)

Disease: Hermansky-Pudlak syndrome 9
A Hermansky-Pudlak syndrome that has material basis in homozygous mutation in the gene encoding palladin (BLOC1S6) on chromosome 15q21.
Identifier: DOID:0060547
Synonyms: HPS9
Parent terms: is a Hermansky-Pudlak syndrome
